Organism: Rattus norvegicus
Source: Gene Ontology annotations
Aspect: molecular function
Evidence codes: IDA direct assay; IEA electronic annotation; IMP mutant phenotype; ISO sequence orthology; TAS traceable author statement

Genes annotated directly (13):
- Gria1: enables, IDA PMID:11773314; IDA PMID:1699275; IDA (has input magnesium(2+); has output magnesium(2+)) PMID:1709304; IDA (has input sodium(1+); has output sodium(1+)) PMID:1709304; 7 more
- Gria2: enables, TAS PMID:12554656; IDA PMID:19946266; IDA PMID:21846932; ISO
- Gria3: enables, IDA PMID:11834304; IDA PMID:1699567; IDA PMID:2166337; IDA PMID:2168579; 1 more
- Gria4: enables, IDA PMID:12603841; IDA PMID:1372042; IDA PMID:19102704; IDA PMID:20107073; 1 more
- Grik1: enables, IDA PMID:1322826; IDA PMID:17395219; IDA PMID:25139762; IDA PMID:9254673; 2 more
- Grik2: enables, IDA PMID:1322826; TAS PMID:1648177; IDA PMID:25139762; IDA PMID:8163463; 2 more
- Grik3: enables, IDA PMID:11124978; IDA PMID:1322826; IDA PMID:1371217; IMP PMID:21907808; 2 more
- Grik4: contributes to, IDA PMID:25139762; IDA PMID:9390526 | enables, TAS PMID:7527545; IEA
- Grik5: contributes to, IDA PMID:25139762; IDA PMID:9254673; IDA PMID:9390526; ISO | enables, IEA
- Grin1: enables, TAS PMID:12535174
- Grin2a: contributes to, IMP PMID:19154422 | enables, IMP PMID:19240037
- Grin2c: enables, IDA PMID:8428958
- Grin2d: enables, IDA PMID:7512349; IEA; ISO

Further genes annotated to more specific terms (5):
Grin3b, Grid1, Grid2, Grin2b, Grin3a

GO term: glutamate-gated receptor activity
Catalysis of the transmembrane transfer of an ion by a channel that opens when glutamate has been bound by the channel complex or one of its constituent parts.
Identifier: GO:0004970
Synonyms: ionotropic glutamate receptor activity
Parent terms: is a dicarboxylic acid transmembrane transporter activity; is a glutamate receptor activity; is a amino acid transmembrane transporter activity; is a transmitter-gated monoatomic ion channel activity
Child terms with annotated genes: AMPA glutamate receptor activity (6); NMDA glutamate receptor activity (7); kainate selective glutamate receptor activity (6); glutamate-gated calcium ion channel activity (10)
